CLSTN3
Homo sapiens, miEAA, NPInter mature

microRNAs (11):
hsa-miR-1229-3p hsa-miR-3118 hsa-miR-3130-3p hsa-miR-323a-3p hsa-miR-342-3p hsa-miR-377-3p hsa-miR-499a-3p hsa-miR-543 hsa-miR-558 hsa-miR-873-5p hsa-miR-877-3p
